Set: abnormality of neural tube closure
Species: Homo sapiens
Database: Harmonizome dataset HPO Gene-Disease Associations
Link: http://compbio.charite.de/hpoweb/showterm?id=HP:0045005
Set type: phenotype
Association: gene-phenotype associations by mapping disease genes to disease phenotypes
Measurement: association by data aggregation

Genes (107):
AMER1, ARID1A, ARID1B, ARVCF, B3GALNT2, B3GLCT, BAZ1B, BMPER, BMS1, BRAF, BRCA2, BRIP1, CCBE1, CHRNG, CLIP2, COMT, CREBBP, CUL7, DACT1, DLL3, ELN, ERCC4, FANCA, FANCB, FANCC,
FANCD2, FANCE, FANCF, FANCG, FANCI, FANCL, FANCM, FKRP, FKTN, FLNA, FLNB, FRAS1, FREM2, FUZ, GDF3, GDF6, GMPPB, GP1BB, GRIP1, GTF2I, GTF2IRD1, H19, HES7, HIRA, HOXD13,
IGF2, IKBKG, INPP5E, IRF6, KCNQ1OT1, KIF22, LARGE1, LFNG, LIG4, LIMK1, LMX1B, MASP1, MEOX1, MESP2, MYH3, NF1, NSDHL, NSUN2, OFD1, PALB2, PAX3, PHGDH, PIK3CA, POMGNT1, POMT1,
POMT2, PORCN, PSAT1, PTCH1, PTCH2, PTPN11, RAB23, RAD51C, RAF1, RBM8A, RECQL4, RFC2, RMRP, SALL4, SC5D, SLC25A19, SLX4, SMARCA4, SMARCB1, SMARCE1, SOX11, SUFU, TBL2, TBX1, TBX6,
TMEM216, TNXB, UFD1, VANGL1, VANGL2, WNT7A, ZSWIM6
